Transcription factor: Bcl6 (B cell leukemia/lymphoma 6)
Organism: Mus musculus
Source: UniBind robust binding sites (part 1 of 3)
Method: ChIP-seq peaks with a well-placed motif match, within 1000 bases of a transcription start site; from most of the collection's experiments

Genes with a site, most supported first (6738):
Rnasel, C230024C17Rik, Socs2, 5730420D15Rik, Wrnip1, Gbp7, Gm17040, ENSMUSG00000117848, Scfd2, Dcaf1, Cish, Ncoa4, Psmc6, Prickle1, Bcl6, Gm37419, 6820408C15Rik, Zcchc3, Arln, 4933405D12Rik, Tchp, Zfp113, Dusp28, Trmt11, ENSMUSG00000052426,
Hsp90b1, Ttc41, ENSMUSG00000092686, Shmt1, Psmd3, ENSMUSG00000085955, ENSMUSG00000114866, Spin1, Zfp458, Zfp595, Pde4d, Hacl1, Btd, Gm49387, Gm48449, Slc29a1, Epb41l4aos, Gm23639, Raly, Mims2, Gclm, Rpia, Zfp719, Trim6, Zpr1,
Snx14, Eloc, D030040B21Rik, Ptp4a1, Arid5a, Hspd1, Hspe1, Gm15375, Gm37777, Mettl13, Tmcc3, Snord118, Gm12306, Lgals9, Socs3, Cyth1, ENSMUSG00000085548, Serpina3f, Akt1, Nnt, ENSMUSG00000116207, Tgm1, Gm37947, Zfp623, Commd5,
Mir148b, Lztr1, Igfals, Abcg5, Osbpl1a, Ablim1, Hacd1, Clp1, Dhx35, ENSMUSG00000087382, Il6ra, Gm42809, Dram2, Cept1, Ahcyl1, Tet2, Gm42567, Gbp3, Pkn2, 9530052C20Rik, Gm43646, Bach2, Pafah2, Rcan3, Pink1,
ENSMUSG00000098364, Gm43323, Albfm1, Ddx51, Noc4l, Zkscan5, Pdia4, Srgap3, Gm44081, Lsr, Fam187b, Gm44992, Htatip2, Crebzf, Sbf2, Wdr11, Igf2, Dctn6, Fgl1, Tm6sf2, Slc38a7, Lcat, Mlkl, Irf2bp2, Dixdc1,
Tent5a, Acy1, Amt, Tmem70, Rims1, Gm18303, Gm28086, Tmem37, Optc, Aspm, Cfh, Smg7, A830008E24Rik, Psen2, Gm2061, Gm48728, Aig1, Hbs1l, Frk, Traf3ip2, Gm16364, Sesn1, Snx3, Oit3, Anapc16,
Ascc1, Rhobtb1, Dazap1, Eef2, Dapk3, ENSMUSG00000053603, Tdg, ENSMUSG00000089451, Igf1, Hal, Amdhd1, Ccdc38, Gm33543, ENSMUSG00000112082, Gm34983, Tmbim4, Gns, Gm36041, Ikzf4, Gm26876, Tmt1b, Nf2, Gm12030, Ahsa2, 1700030C12Rik,
Gm47279, Timd2, Ifi47, Iba57, Nlrp3, Pctp, Ankrd40cl, Nfe2l1, Rundc3a, Mir3968, H3f3b, Ubald2, Atxn7l1, Pnpla8, Fbxo33, Gm6316, 9230116L04Rik, Acot3, Gm40474, ENSMUSG00000113776, Isca2, Npc2, Gm6566, Sptlc2, Zc3h14,
Serpina3m, Eif5, Mir3073a, Mir3073b, Akr1c19, ENSMUSG00000085603, Mrs2, 5033430I15Rik, Atxn1, Gm47523, Uqcrb, Ramacl, Zfp456, Gm28041, ENSMUSG00000089940, ENSMUSG00000114425, Ptcd2, Mrps27, ENSMUSG00000042590, Plk2, Fhit, Gm48163, Samd8, Mat1a, Ndrg2,
Gm49256, Wdfy2, Mir8098, Sorbs3, Gm49417, Xpo7, Fndc3a, Tpt1, Gm4285, Gpr180, Tm9sf2, ENSMUSG00000085615, Dab2, Prlr, Azin1, Gm49077, ENSMUSG00000095792, ENSMUSG00000115200, A1bg, Col22a1, Ddx17, Yaf2, Prkag1, Naa60, Rrn3,
Marf1, Map3k13, 1300002E11Rik, Fetub, Lpp, A230028O05Rik, ENSMUSG00000092545, Cpn2, Pcyt1a, Heg1, Plcxd2, D16Ertd472e, Ifnar2, 1810053B23Rik, ENSMUSG00000116718, Ergic1, Arhgap28, Myl12b, Eml4, ENSMUSG00000071036, Thoc1, Gm49970, Rnf125, Ctnna1, Cd14,
Fgf1, Poli, ENSMUSG00000117767, Smad7, Gm20544, Ctif, Zbtb7c, Hsbp1l1, Fbxo15, Pcx, Malat1, Gpr137, Bad, Slc22a26, AW112010, Keg1, Gnaq, Cyp2c38, Cyp2c70, Cpn1, Sfxn3, Nt5c2, Vwa2, Fam107b, A230108P19Rik,
Notch1, St6galnac6, Dennd1a, Nostrin, Pdk1, Zfp385b, Gm13885, Sqor, Gm38455, Foxa2, Mmp24os1, Samhd1, Srsf6, Slpi, Zfp639, Supt20, Gm38313, Rfx5, Vps72, Hsd3b3, ENSMUSG00000084653, Fabp2, Gm25501, Dnase2b, Uox,
Gm42647, 1810013D15Rik, Cth, Ttpa, Manea, ENSMUSG00000086205, Shb, Rgs3, Ttc39b, Cyp2j5, Angptl3, Dio1, Tmem53, Armh1, Sesn2, Gm12981, Fbxo42, Lcorl, ENSMUSG00000105459, Klb, Rbm47, Alb, Cxcl9, Scarb2, Anxa3,
Gbp9, Ung, Suds3, Septin14, Cyp3a13, Gna12, Bri3, Gm15739, Ubl3, ENSMUSG00000108207, Uspl1, Mm2pr, Gm43332, ENSMUSG00000097321, Gm4876, ENSMUSG00000087613, Aoc1, Mindy4, ENSMUSG00000108344, Tet3, Nat8b-ps, Mitf, Shq1, Brpf1, Gm43935,
Tmcc1, C1rl, 2310001H17Rik, Cdc42ep5, Ube2m, Sult2a8, Nop53, ENSMUSG00000093249, Gm16174, Zfp36, 1810008I18Rik, Ctsc, Arap1, Il18bp, Trim30a, Ppfibp2, Mical2, ENSMUSG00000082922, Fbxl19, Zfp696, Rassf7, Xab2, Pet100, B930025P03Rik, Ing1,
Rasa3, Atp7b, ENSMUSG00000084543, 2310008N11Rik, Mtus1, Gm30931, Vegfc, Gatad2a, Ell, Bst2, Gm45504, Amfr, Gm15889, Pdp2, Nudt7, Gm45733, ENSMUSG00000110459, Gm10612, Ankrd11, Def8, Gm7769, Prdm10, A830035O19Rik, Tex12, Polr2m,
Gm5370, Gpd1l, Kdm5c, Gm37329, Rb1cc1, ENSMUSG00000090031, ENSMUSG00000097797, Cspp1, Ncoa2, Sdhaf4, ENSMUSG00000102495, ENSMUSG00000101514, Ankrd23, Tmem131, Gm37347, Gm38070, Mrps9, Gm26352, Gls, Nab1, Coq10b, ENSMUSG00000103030, Satb2, Cflar, Casp8,
Nop58, Snora41, Gm26457, ENSMUSG00000098850, ENSMUSG00000105060, Idh1, ENSMUSG00000094655, ENSMUSG00000093843, Gm29186, ENSMUSG00000100444, Dnpep, Cab39, Gigyf2, Ugt1a6b, Ugt1a5, Gm15368, Agap1, Rab17, Gm29101, Stk25, Gm28536, Relch, Pign, Phlpp1, Gm20753,
Serpinb8, Gm23497, Dbi, 3110009E18Rik, Steap3, Mgat5, Yod1, Ikbke, Ctse, Pm20d1, Rab29, Sox13, Btg2, Tmem183a, Rabif, Nav1, Gm37799, Nr5a2, Gm37470, Rgs2, Ivns1abp, ENSMUSG00000100954, Rnf2, ENSMUSG00000103238, Edem3,
2810414N06Rik, Rgs16, Glul, Qsox1, Tor1aip2, Sec16b, Rabgap1l, Serpinc1, Klhl20, ENSMUSG00000102817, Fmo4, Fmo2, Gm16548, Atp1b1, Gm32569, Tada1, ENSMUSG00000103400, Aldh9a1, ENSMUSG00000095752, Uap1, Gm37748, Atf6, Cfap126, Nr1i3, Apoa2,
Pex19, Fh1, ENSMUSG00000102432, Ahctf1, Gm31728, Mtarc1, Rab3gap2, Spata17, Gpatch2, Smyd2, Angel2, Atf3, Gm38037, Rcor3, Hhat, Gm37887, Akap12, Fbxo5, Mtrf1l, Gm24374, Sash1, Abracl, Aldh8a1, Smlr1, Gm29571,
Sult3a2, Calhm6, ENSMUSG00000111055, Ddo, Wasf1, Cdc40, Cep57l1, Sec63, Pdss2, Nus1, Ccdc138, Ddit4, Psap, Ppa1, Ctnna3, Ado, Cabcoco1, Ank3, Upb1, ENSMUSG00000112789, Gstt2, Derl3, Gm35721, Sumo3, ENSMUSG00000112662,
Or1i2, Tpgs1, Cdc34, Atp5f1d, 2310011J03Rik, Ap3d1, Lmnb2, BC025920, Uqcc6, Gm4925, 2310039L15Rik, Gm34574, Ccdc59, Mettl25, Acss3, ENSMUSG00000112246, Gm48435, Slc16a7, Mars1, ENSMUSG00000098057, Inhbe, Zbtb39, Rdh9, Rdh16, Ptges3,
Atp5f1b, ENSMUSG00000111947, Il23a, Cnpy2, Coq10a, Zc3h10, Rpl41, Mmp19, Gdf11, ENSMUSG00000097691, Drg1, Tcn2, Mtfp1, Mrps24, Polm, Ddx56, Ppia, Ccm2, Gm24000, Slc1a4, ENSMUSG00000093168, Ehbp1, ENSMUSG00000085772, Or2v1, Sqstm1,
Clk4, Msantd5l, Sec24a, Skp1, Tcf7, Leap2, Mir7671, Irf1, Slc22a4, Or2t29, Srebf1, Usp22, Cenpv, Elac2, Zkscan6, Stx8, Cfap52, Per1, Gm12320, Mir6926, Dph1, Gm12336, Prpf8, Rilp, Ywhae,
Myo18a, Gm10277, Pipox, Gm3948, Rnf135, Rffl, AA465934, Pex12, Hnf1b, ENSMUSG00000085235, Acaca, Ggnbp2, Myo19, Pigw, Appbp2os, Vmp1, Ptrh2, Luc7l3, ENSMUSG00000085578, 4833417C18Rik, Snf8, Cbx1, Pnpo, Psmb3, Pip4k2b,
Mir8102, Lasp1, Nr1d1, ENSMUSG00000064491, Igfbp4, Dnajc7, Nkiras2, Stat5b, Nbr1, Brca1, Rdm1, ENSMUSG00000065767, ENSMUSG00000065944, Grn, Kansl1, Cyb561, Gm9910, Ern1, Kpna2, Arsg, Abca8b, Abca6, Cdc42ep4, Ttyh2, Gprc5c,
Fdxr, Slc16a5, Acox1, Ten1, Srp68, Gm11742, Lgals3bp, Gaa, Eif4a3, ENSMUSG00000043993, Mafg, Csnk1d, Dtnb, Pfn4, Fam228b, Lpin1, Iah1, Cys1, Gm17746, Gm47705, Sntg2, Nampt, Ifrd1, Gm47096, Gemin2,
Gm22973, Klhl28, Togaram1, Arf6, ENSMUSG00000052673, L2hgdh, Dmac2l, ENSMUSG00000020992, Sav1, Pygl, F730035M05Rik, Jkamp, L3hypdh, Dhrs7l, Dhrs7, Wdr89, AI463170, Fntb, Churc1, Rab15, ENSMUSG00000097729, 1700052I22Rik, Rbm25, Psen1, Numb,
Acot1, ENSMUSG00000113475, Fam161b, Coq6, Abcd4, Dlst, Fos, Batf, Flvcr2, Ttll5, Cipc, Gm8557, Adck1, Gm5655, ENSMUSG00000086689, ENSMUSG00000064412, Gm40893, Gm47132, Calm1, Dglucy, Ndufb1, Cpsf2, Golga5, Serpina10, Gm28577,
ENSMUSG00000093356, Serpina3k, Slc25a29, Gm34667, Gm26912, 5033406O09Rik, Dnah11, Akr1c14, Akr1c20, Gm8784, Heatr1, Lgals8, Pgbd1, ENSMUSG00000085788, ENSMUSG00000082396, ENSMUSG00000104608, C230035I16Rik, H4c3, H4c1, H3c1, Cmah, ENSMUSG00000084788, Gm11344, Aldh5a1, E2f3,
Nqo2, Psmg4, Eci2, Ppp1r3g, Tmem14c, Jarid2, Gm48581, ENSMUSG00000113888, ENSMUSG00000113399, Nfil3, Gm16578, Gm48623, Grk6, Txndc15, Dapk1, ENSMUSG00000102282, Prxl2c, F630042J09Rik, Gm17039, Gm28044, Zfp953, Zfp459, ENSMUSG00000044081, Zfp65, Tent4a,
Glrx, Arsk, Skic3, ENSMUSG00000114554, Arsb, Gm47210, Ankra2, Utp15, Btf3, Gm9828, Fcho2, Ccdc125, Slc30a5, Adamts6, Gm41071, Mocs2, Paip1, Gm48312, ENSMUSG00000084722, Nr1d2, Ap3m1, Adk, Gm32307, Ppif, Gm35164,
Itih4, Itih3, Bap1, Phf7, Capn7, A930038B10Rik, Ccser2, Cgrrf1, ENSMUSG00000061510, ENSMUSG00000115100, Gm49076, Zfp219, Chd8, Gm43766, Mmp14, Ajuba, Acin1, 1700123O20Rik, Bcl2l2, Gm20521, Ngdn, Irf9, Gmpr2, Nedd8, Cideb,
Gm16573, 2410022M11Rik, Gjb2, Lats2, Gm49361, Cab39l, Setdb2, Fam124a, Ints6, Fdft1, Pinx1, Zfp395, Ccdc25, Bnip3l, Chmp7, Itm2b, Sucla2, Lrch1, Gtf2f2, Tdrd3, ENSMUSG00000115821, Ubac2, ENSMUSG00000102112, Selenop, Ghr,
Rimoc1, Gm2093, Rpl37, Slc45a2, Adamts12, Tars1, Sub1, Retreg1, Marchf6, Ncald, Gm41307, Dpys, Gm18092, Utp23, Deptor, Gm9920, Mtbp, Mrpl13, Rnf139, Gm49356, Gm7086, Myc, Gm27153, ENSMUSG00000100287, Ly6g2,
Zc3h3, Gsdmd, Zfp707, Ccdc166, Plec, Slc39a4, Zftraf1, Gpt, C030006K11Rik, Myh9, Pla2g6, Gtpbp1, Smdt1, Gm19267, ENSMUSG00000075517, Cyp2d38-ps, Cyp2d40, Cyp2d41-ps, ENSMUSG00000098695, Zbed4, Selenoo, Tymp, Arsa, Scaf11, Gm34152,
Lima1, Gm49494, Gm49495, Atf1, Tmt1a, Rarg, Zfp385a, Zfp597, Gm20695, Hmox2, Rogdi, Eef2kmt, Carhsp1, Txndc11, Snx29, Parn, Mir484, Prkdc, Mcm4, Fgd4, Rimbp3, Hic2, Gm49573, Klhl22, Ehhadh,
Kng2, ENSMUSG00000116996, Lsg1, ENSMUSG00000116570, ENSMUSG00000087605, Tnk2, Lrch3, Umps, Gm15829, Slc49a4, Wdr5b, Eaf2, Golgb1, Gm49599, Hgd, Gsk3b, Nr1i2, 4932412D23Rik, Cd47, Nit2, 4930453N24Rik, Rbm11, Usp25, Gm49704, ENSMUSG00000116846,
Dop1b, ENSMUSG00000116927, C2cd2, Mpc1, 4933401D09Rik, Chd1, Casp16, Hcfc1r1, Thoc6, Srrm2, Elob, Prss22, Abca17, Zfp598, Ube2i, Stub1, Rhbdl1, Mcrip2, Dusp1, Gm49839, BC004004, Mtch1, Gm26885, Tuba-rs1, Glo1,
Gm15318, Slc37a1, Wdr4, Gm50103, Cyp4f17, Cyp4f15, Adgrf1, Clic5, Gtpbp2, Polr1c, Yipf3, Cnpy3, Ccnd3, Gm20540, Stap2, Sema6b, Fem1a, Catsperd, Ranbp3, Crb3, Gpr108, Fer, A930002H24Rik, Pja2, Vapa,
Tgif1, Ypel5, Atl2, Map4k3, ENSMUSG00000054957, Gm19696, 2010106C02Rik, Rhoq, ENSMUSG00000117414, Crem, Svil, Rab18, Colec12, Gprasp3, Ttc39c, Gm50063, Cabyr, Garem1, Ammecr1l, Proc, Stard4, Egr1, Slc23a1, Slc4a9, Eif4ebp3,
Sra1, ENSMUSG00000065145, Hdac3, Rell2, Prelid2, ENSMUSG00000088804, Tnfaip8, Gramd2b, Marchf3, Iigp1, Dctn4, Onecut2, Atp8b1, ENSMUSG00000118017, Ptpn2, Tcf4, Adnp2, Gm37216, Zfp407, 1810055G02Rik, Gm36608, Chka, Tcirg1, ENSMUSG00000024869, Nudt8,
4833408A19Rik, Fau, Tm7sf2, Catsperz, Atl3, Uqcc3, Eml3, Rom1, Tmem138, Cyb561a3, Slc15a3, ENSMUSG00000118027, Gm4952, Vps13a, ENSMUSG00000046388, 1110059E24Rik, Abhd17b, 2410080I02Rik, Gm50300, Smarca2, Plpp6, Spata6l, ENSMUSG00000100075, Mbl2, Sgms1,
Sgms1os1, Fas, ENSMUSG00000098670, Slc16a12, Mir107, Cyp2c39, Cyp2c67, Hoga1, Gm47938, ENSMUSG00000025194, Chuk, Gm50306, Nfkb2, 4833438C02Rik, Arl3, Sfxn2, Gm6967, As3mt, Sh3pxd2a, Smndc1, ENSMUSG00000117768, Pdcd4, Habp2, 4930449E18Rik, Fhip2a,
B230217O12Rik, Atrnl1, Prdx3, Grk5, Meig1, Echdc3, Usp6nl, ENSMUSG00000118578, Celf2, Itih2, Gm37975, Arhgap21, Enkur, Thnsl1, Il1rn, C8g, Fbxw5, Tmem250, Surf2, Surf1, Adamts13, Cacfd1, Sardh, Gm25541, Gm13421,
Spaca9, Cfap77, Sptan1, Tbc1d13, Tor1b, Uck1, Ttc16, Ptrh1, Zbtb43, AI182371, Cntrl, Stom, Nr6a1, Rbm43, Tnfaip6, Cacnb4, Stam2, Tanc1, Cd302, Scn2a, ENSMUSG00000109667, Ssb, Mettl5, ENSMUSG00000085735, Sp3,
ENSMUSG00000082152, Nfe2l2, E030042O20Rik, Zdhhc5, Mtch2, Ptpmt1, ENSMUSG00000091037, Celf1, Psmc3, Gm13778, Pex16, Ttc17, 2810002D19Rik, Ldlrad3, Bdnf, Scg5, Srp14, Dnajc17, Zfyve19, Zfp106, Snap23, Mapda, Lcmt2, Wdr76, Mfap1a,
B2m, Galk2, Dtwd1, Morrbid, Snrpb, Tmem230, Gpcpd1, Shld1, Xrn2, Rbck1, Sox12, Ttll9, Cdk5rap1, Ahcy, ENSMUSG00000109877, Pigu, Mir695, Gss, ENSMUSG00000085010, Tgm2, Lbp, Gm23925, Top1, Stk4, Wfdc10,
Wfdc9, Zswim1, Ctsa, Neurl2, Ncoa3, Gm11464, Zfp64, Zbp1, Npepl1, Dido1, Slc17a9, Uckl1, ENSMUSG00000104092, Armc1, ENSMUSG00000103293, Mynn, Skil, Dcun1d1, Anxa5, 1810062G17Rik, Mir7009, Spry1, Gm42922, D3Ertd751e, Sclt1,
Elf2, Foxo1, Gm43098, Rnf13, Selenot, Gm37305, ENSMUSG00000103718, Bche, Serpini1, Pdcd10, Gm37685, Fga, Fgb, Glt28d2, Gm37240, ENSMUSG00000106508, Sh3d19, Sema4a, Lmna, Tpm3, Selenbp2, Selenbp1, Gm42578, Otud7b, Hjv,
Polr3gl, Rnf115, Polr3c, Hsd3b8, Gm9678, Gm12400, Wars2, A630076J17Rik, Strip1, ENSMUSG00000078604, Csf1, Gstm7, ENSMUSG00000049231, Gstm2, ENSMUSG00000087357, Psma5, ENSMUSG00000085102, Taf13, Dph5, A930005H10Rik, Agl, Gm43542, Dpyd, Gm42664, Rwdd3,
ENSMUSG00000104902, Alg14, Ap1ar, Gm43653, Cfi, Ostc, Adh4, Adh5, Eif4e, Mir1956, Rpf1, Dnajb4, Acadm, Zranb2, ENSMUSG00000105834, Mir6400, ENSMUSG00000086071, Tstd3, Pnisr, Zfp292, Aco1, Tzmp1, Topors, Ndufb6, Aptx,
ENSMUSG00000094959, ENSMUSG00000095871, Mir5123, Vcp, Rusc2, Ccdc107, Rmrp, Gne, Grhpr, 1700055D18Rik, Slc25a51, Xpa, Aldob, D630039A03Rik, Txn1, Dnajc25, ENSMUSG00000092345, Ambp, Mir455, Tle1, C630043F03Rik, Ptprd, Lurap1l, Klhl9, Gm26566,
Cdkn2b, Gm12852, Pgm1, Gm24468, Jak1, Gm12793, Gm12718, Gm12746, Yipf1, Txndc12, Btf3l4, Nrdc, 9630013D21Rik, Gpbp1l1, Ccdc163, Mmachc, Tesk2, Urod, Hectd3, St3gal3, Tie1, Ppie, Gm12915, Pef1, Nudc,
Cep85, Ldlrap1, Clic4, Gale, Lypla2, Eloa, ENSMUSG00000092848, ENSMUSG00000093294, ENSMUSG00000101493, Rap1gap, Rap1gapos, Ece1, Rnf186, Klhdc7a, Mir2139, ENSMUSG00000086159, Gm13074, Slc25a34, Dnajc16, Vps13d, H6pd, Camta1, Nadk, Slc35e2, Atad3a,
Atad3aos, Ube2j2, Gtpbp10, Steap4, ENSMUSG00000105068, Abcb1a, Ptpn12, Napepld, ENSMUSG00000088359, Gm43566, Abcb8, Galnt11, ENSMUSG00000106229, Slc5a6, Atraid, Gm43852, Nop14, Grk4, Gm7854, Gm43020, Gm42983, ENSMUSG00000029089, Ppargc1a, Pi4k2b, 5033403H07Rik,
Rbpj, Tmem33, Gm40314, Atp8a1, Gm5108, Fryl, Usp46, Snora26, Dancr, Gm43416, Ythdc1, Ugt2a3, Gm43368, Afm, Cxcl1, Thap6, Cxcl10, Aff1, Hsd17b13, Gbp8, Gbp4, Gm43302, Gbp6, ENSMUSG00000094377, Pxn,
Rplp0, Tctn1, Gm38102, Kmt5a, Snrnp35, Tyw1, Gtf2i, Mlxipl, 4933404O12Rik, Serpine1, ENSMUSG00000029720, Fbxo24, Lrch4, Zscan21, Zfp157, Tmem184a, Gm43195, Wipi2, Cyp3a25, Cyp3a59, Gtf3a, Lnx2, Polr1d, Urad, ENSMUSG00000106899,
2210417A02Rik, Gm15409, ENSMUSG00000106692, Samd9l, Gm20619, Gm27018, ENSMUSG00000097669, Mios, Tmem106b, Foxp2, Cped1, Aass, Garin1b, Smkr-ps, Akr1b7, ENSMUSG00000060411, Tmem140, Stmp1, Mtpn, Gm7463, Gm23010, Kdm7a, Gm49041, Slc37a3, Braf,
Zyx, 2010310C07Rik, ENSMUSG00000094557, Zfp212, Snx10, ENSMUSG00000098536, ENSMUSG00000098749, ENSMUSG00000099068, Hibadh, Gm24355, ENSMUSG00000108081, Gm24230, Ppm1k, Gprin3, Smyd1, Gm20536, Dnah6, Gm44127, Nat8f2, Gm44152, ENSMUSG00000060416, Klf15, Slc41a3, Lrig1, Foxp1,
Cidec, Jagn1, Depp1, Gm45083, Adipor2, Wnt5b, Ccdc77, Gm44014, Pex5, Emg1, Spsb2, Ccnd2, Foxm1, Rhno1, Pzp2, Gm47861, Smim10l1, Etv6, Mgst1, Slco1b2, Gm31108, Mrps35, Leng9, Isoc2b, U2af2,
Gm45133, Obox4-ps1, Dhx34, Qpctl, Apoc2, Cblc, Irgq, Zfp574, Lipe, Prx, Akt2, ENSMUSG00000108592, Zfp60, Ech1, Kcnk6, Zfp383, Gm26920, Zfp566, Prodh2, Hamp, Fxyd1, Pepd, Cebpg, Rhpn2, AI987944,
Gm17102, Gm18256, Fuz, Fcgrt, Ftl1, Plekha4, Ppp1r15a, 0610005C13Rik, Tmem143, Syngr4, Spty2d1, Gm32031, Tubgcp5, Pcsk6, Gm44668, Fam169b, ENSMUSG00000086628, ENSMUSG00000108812, Klhl25, Polg, ENSMUSG00000108599, Idh2, Sema4b, Cib1, Gdpgp1,
Vps33b, Gm44899, Zfp592, Pde8a, Homer2, Stard5, Gm45838, Mesd, Gm49493, Nox4, Hikeshi, Picalm, 2310010J17Rik, Rab30, Ints4, Acer3, Slco2b1, Neu3, Rnf169, P2ry2, Gm45344, Clpb, Numa1, Rnf121, Fhip1b,
Gm45885, Gvin3, Olfml1, Nrip3, Tmem41b, Tead1, Gde1, Vps35l, ENSMUSG00000108979, Acsm5, Acsm3, Eef2k, Il4ra, Sh2b1, Sult1a1, Bola2, Slx1b, Tbx6, Kctd13, Qprt, Mylpf, Tbc1d10b, Zfp689, B130055M24Rik, Gm32816,
Inpp5f, Sec23ip, Gm44672, Fgfr2, Fam53b, ENSMUSG00000110282, Mmp21, Gm18258, Or13s1-ps1, Ifitm2, Gm45717, Cdhr5, Drd4, Taldo1, Gatd1, Pnpla2, Tspan4, Gm45416, Tssc4, Mir3105, Tpcn2, Insr, Arhgef18, Pnpla6, Fcor,
Gm39121, 4833411C07Rik, ENSMUSG00000109291, Adprhl1, Fbxo25, Alg11, Thsd1, Smim19, Slc20a2, Vdac3, Plpp5, Ash2l, ENSMUSG00000087981, Tti2, Snord13, Gtf2e2, ENSMUSG00000049476, Rbpms, Leprotl1, Dlc1, Klkb1, Sorbs2, Lrp2bp, Cfap97, Acsl1,
Irf2, Gm16675, Rwdd4a, Trappc11, Hpgd, Cbr4, Palld, Zfp868, Zfp866, Ndufa13, Yjefn3, Upf1, Kxd1, Fkbp8, Pik3r2, ENSMUSG00000100691, ENSMUSG00000084610, Ap1m1, Calr3, ENSMUSG00000110429, Lsm6, Otud4, Il15, Gcdh, Wdr83,
Wdr83os, 4921524J17Rik, 1700051O22Rik, Tent4b, Gm6658, ENSMUSG00000110524, Ciao2b, ENSMUSG00000110479, Dpep2, Pdf, Nqo1, Cog4, Sf3b3, Gabarapl2, Sdr42e1, Hsd17b2, Zdhhc7, A130014A01Rik, Gse1, 2810013P06Rik, Fam89a, Sipa1l2, Gm45805, Gm31718, Zfp1006,
Gm10719, Gm10717, Zfp560, ENSMUSG00000110910, Shfl, S1pr2, Icam1, Zfp809, 4930517E14Rik, Tirap, Srpra, Foxred1, Msantd2, Vwa5a, Hspa8, Mir100hg, Tbcel, Nectin1, A030010E16Rik, Usp2, ENSMUSG00000105072, Atp5mg, Mpzl2, Nnmt, Il18,
Sdhd, Timm8b, ENSMUSG00000099213, Dmxl2, Idh3a, Gm47886, Nrg4, Tmem266, Snupn, Ptpn9, ENSMUSG00000074284, Cox5a, ENSMUSG00000111232, Zwilch, Uchl4, Tipin, Hacd3, Gm16218, Zfp609, Bnip2, Gm28731, Myo1e, Aqp9, Cgnl1, Gm37150,
4930509E16Rik, Atosa, Arpp19, Tmod3, ENSMUSG00000111580, Elovl5, Gm47430, ENSMUSG00000103715, Gm38091, Ctsh, ENSMUSG00000111666, Plscr2, U2surp, Gm28424, ENSMUSG00000100825, ENSMUSG00000101001, Amotl2, Cdv3, Uba5, Acad11, Glyctk, Abhd14b, Abhd14a, Slc38a3, Gm20661,
Lrrfip2, Dclk3, Gm36251, Cmtm8, Azi2, Myd88, Acaa1a, Xylb, 5830454E08Rik, Gm47097, Gask1a, Gm47122, Zfp445, Cdcp1, Prickle3, Gm14703, Wdr13, Ebp, Maob, Il13ra1, Pgrmc1, Lamp2, Enox2, Firre, Efnb1,
Rlim, Nexmif, Chmp1b2, Tent5d, Hmgn5, Tsc22d3, Huwe1, Adgrg2, Piga, ENSMUSG00000102735, ENSMUSG00000088000, Gm37144, Tcea1, ENSMUSG00000079671, Sgk3, Slco5a1, ENSMUSG00000069620, Gm38223, Gm37702, Tram1, Xkr9, Gsta3, Gm28239, ENSMUSG00000102766, Lmbrd1,
Phf3, Gm38157, Plekhb2, Gm28415, Hs6st1, Fer1l5, Lman2l, Inpp4a, ENSMUSG00000102231, Gm43213, 4930594C11Rik, Mrpl30, Mitd1, Aff3, Rnf149, Il1r1, Gm17970, Il18r1, ENSMUSG00000053640, Pou3f3, ENSMUSG00000060424, Gm20646, Uxs1, Wdr75, Gm28906,
Slc40a1, Cavin2, Nabp1, Gm17767, Gm29453, Rps27a-ps1, Hibch, 1700019A02Rik, Osgepl1, Gm37633, ENSMUSG00000101130, 4930444A19Rik, Sf3b1, Aox1, ENSMUSG00000094245, Flacc1, Gm37760, ENSMUSG00000099719, Trak2, Stradb, Nbeal1, Gm36943, Gm38351, Gm12748, Fastkd2,
Mdh1b, ENSMUSG00000044689, Creb1, Gm28845, Map2, Acadl, Cps1, Gm16076, Gm28112, Atic, ENSMUSG00000099707, Mreg, ENSMUSG00000094050, ENSMUSG00000093956, Igfbp2, Cxcr1, Arpc2, Pnkd, Zfp142, Bcs1l, Cyp27a1, Gm15179, Stk11ip, Rnf228, Gm37884,
Mogat1, Acsl3, Utp14b, Gm37262, Cul3, Agfg1, ENSMUSG00000093782, ENSMUSG00000100432, Gm29519, Daw1, Gm37058, Trip12, Fbxo36, Sp140l2, ENSMUSG00000079455, Itm2c, Gm28884, Gpr55, Armc9, Snora75, Snorc, Inpp5d, Gm38365, Usp40, Ugt1a6a,
Gm15374, Ugt1a2, Ugt1a1, Spp2, Gm29335, Platr5, Gm5259, Cops8, Hes6, Gm28382, Or6b2b, Or9s14, Gpr35, ENSMUSG00000100021, Farp2, Gm37789, Kdsr, Gm28189, ENSMUSG00000097648, Clasp1, Rnu4atac, ENSMUSG00000107722, Mir6346, Gm3508, ENSMUSG00000101179,
3830432H09Rik, Tmem177, ENSMUSG00000101791, Ddx18, Gm38263, ENSMUSG00000099574, Gm38177, Nckap5, Acmsd, Dars1, Pfkfb2, Gm29427, Gm25549, ENSMUSG00000102055, Srgap2, Fam72a, Avpr1b, Slc45a3, ENSMUSG00000088779, Cdk18, Gm29629, Gm38308, Plekha6, Gm28040, Golt1a,
Kiss1, Lax1, Gm15851, Gm1627, Adora1, Mgat4e, Syt2, Gm26783, ENSMUSG00000077846, Gm37677, Lad1, Gm37759, Gm26781, Ddx59, 9230116N13Rik, ENSMUSG00000101413, Zfp281, Platr23, ENSMUSG00000097113, Gm28501, 4930596I21Rik, F13b, Cfhr1, Cfhr3, Cfhr2,
Kcnt2, Cdc73, Uchl5, Ro60, Gm29170, Rgs21, Gm25460, Gm38284, Pla2g4a, Swt1, Trmt1l, 1700025G04Rik, Gm29529, Rgsl1, Teddm2, Mir8114, Gm28286, Gm25336, Gm9530, BC034090, ENSMUSG00000093286, Gm37571, Cop1, 4930523C07Rik, ENSMUSG00000104111,
Gm38126, Rc3h1, Gm37729, Zbtb37, Gas5, Gm37634, Cenpl, Dars2, Fasl, Vamp4, ENSMUSG00000091743, Myoc, Ntmt2, F5, Gm37732, Adcy10, Creg1, Rxrg, Pbx1, Nuf2, Hsd17b7, 3110045C21Rik, Nos1ap, ENSMUSG00000053925, Fcgr3,
Dedd, Nectin4, Usf1, F11r, Alyref2, ENSMUSG00000091993, ENSMUSG00000094668, Igsf8, Pigm, Vsig8, Dusp23, Apcs, ENSMUSG00000106299, Or6p1, Kmo, Opn3, Chml, ENSMUSG00000094820, Gm17965, Cox20, ENSMUSG00000086350, Tfb2m, Cnst, ENSMUSG00000073486, Coq8a,
Itpkb, ENSMUSG00000055676, Gm37033, Stum, Gm38293, Sde2, Gm37431, ENSMUSG00000102219, Wdr26, Tlr5, Hhipl2, ENSMUSG00000104022, Dusp10, 1700056E22Rik, Rpl21-ps1, Gm37800, Mir1981, Mtarc2, Bpnt1, Gm37272, Tgfb2, Gm29491, 1700023G09Rik, ENSMUSG00000103669, Gm28172,
Garin4, Ints7, Dtl, Lpgat1, Mir3473c, A730013G03Rik, Sertad4, Gm2367, Irf6, A130010J15Rik, Gm15872, Hsd11b1, Gm38118, Gm37132, Cr1l, Cr2, ENSMUSG00000099208, Iyd, Gm22739, Esr1, Rgs17, Cnksr3, Nup43, Tab2, Gm48727,
Samd5, Fbxo30, ENSMUSG00000097007, ENSMUSG00000080519, Gm48721, Utrn, Zc2hc1b, Gm40603, Txlnb, Gm20655, Gm48546, Pex7, 4930405J17Rik, ENSMUSG00000111064, Bclaf1, ENSMUSG00000069713, Mtfr2, Gm2467, Gm48385, Sgk1, ENSMUSG00000097705, Raet1d, Tbpl1, LOC139637970, Tcf21,
Vnn3, Vnn1, Epb41l2, Gm36908, ENSMUSG00000088978, ENSMUSG00000098898, L3mbtl3, Themis, Hint3, Gm48334, Nkain2, Sult3a1, Rwdd1, Gm47508, Tspyl4, ENSMUSG00000088925, Gm48198, Gm8899, Gm48839, Slc16a10, Gm31992, Rpf2, Gtf3c6, ENSMUSG00000065870, Snord3a,
ENSMUSG00000111665, Cdk19, ENSMUSG00000038491, Gm48057, Gm32411, Zbtb24, ENSMUSG00000090708, 5730435O14Rik, Bend3, ENSMUSG00000111368, Gm47927, ENSMUSG00000111377, 4933404K13Rik, Gm35028, Gm22087, Gm48065, Hace1, Gm48125, Gm47609, Pln, Cep85l, Gm47641, Fam184a, Serinc1, ENSMUSG00000093406,
Smpdl3a, Duxf3, Micu1, Gm17148, Dnajb12, Chst3, Pcbd1, Gm48086, Gm47594, Npffr1, Aifm2, Gm5424, Supv3l1, 4930507D05Rik, Vps26a, Ddx21, Gm47257, Ddx50, Gm48146, Gm16135, Gm16143, 1110002J07Rik, Gm26576, Gm31763, ENSMUSG00000112558,
A930033H14Rik, ENSMUSG00000112870, 1700113B09Rik, Gm20609, Ipmk, ENSMUSG00000112108, Gm47028, Pcdh15, Gm48148, Ggt1, Gstt1, Smarcb1, Mmp11, Chchd10, Vpreb3, Gm5134, Zfp280b, Pcnt, ENSMUSG00000085468, Ftcd, Adarb1, Pttg1ip, Gm48178, Lrrc3, Pfkl,
Aire, Gatd3a, Agpat3, ENSMUSG00000112641, Rnf126, Palm, Elane, Tmem259, ENSMUSG00000095615, Polr2e, Gpx4, Sbno2, Stk11, Efna2, Gamt, Rps15, Apc2, Izumo4, Oaz1, Timm13, Gadd45b, Gng7, Slc39a3, Creb3l3, Snord37
